HBEGF (Homo sapiens): relations recorded in MSigDB transcription factor motif sets

HBEGF has its expression controlled by BACH1; BACH2; EBF2; ELF2; ETS1; ETS2; ETV7; GABPA; GABPB2; GATA1; HIF1A; HNF4A; JUN; KAT2B; MEF2A; MYOD1; PAX2; PAX4; TBP; TCF3; TFCP2.